Disease: familial lipase maturation factor 1 deficiency
Species: Rattus norvegicus
Database: Alliance of Genome Resources disease annotations
Description: A familial chylomicronemia syndrome characterized by hypertriglyceridemia, chylomicronemia, and decreased lipase activity that has material basis in homozygous mutation in the LMF1 gene on chromosome 16p13.3.
Identifier: DOID:0111422
Synonyms: combined lipase deficiency; familial LMF1 deficiency; lipoprotein lipase deficiency with hepatic triglyceride lipase deficiency; LMF1-related condition; LMF1-RELATED DISORDERS; Lpl And Hl Deficiency
Parent terms: is a autosomal recessive disease; is a familial chylomicronemia syndrome
Evidence codes: IEA electronic annotation

Associated genes (1):
- Lmf1 (lipase maturation factor 1): implicated via orthology, IEA based on LMF1 (Hsa)
